# PMC9733344-13195 2022 1127 MOESM21 ESM.xlsx-SYNGO Down Input List-Gene Hgnc Id

Organism: Homo sapiens
Source: Enrichr library Rummagene signatures
Set type: gene sets mined from supplementary tables of open-access papers
Resource: https://rummagene.com/

Labelled down (124):
AGAP2 NRXN2 NECTIN1 EPHB2 ATP2B3 SCN1A GRIA1 SCN2A IL1RAP ADD2 GPC4 GABBR1 RGS7BP DAGLA CTTNBP2 LYN HNRNPA3 CNTN1 ACTR2 NSF RTN3 ARHGEF2 SLC3A2 PTPRA GRM5
GPC1 MYO6 GABBR2 ARPC2 MECP2 CHRM1 DBN1 CTNND1 EIF3A ADAM23 PLPPR4 STX1B NTRK3 ATP2B1 CNTNAP2 AKAP5 ALDOC CNTN2 SCN8A DLG3 ATP1A3 EPS15 CACNA1C NCAM1 NEFL
QKI SPTAN1 NRCAM ADD3 ATP2B2 DOCK10 PLCB3 SIPA1L1 MYO5A VCAN GRM2 HNRNPK MAGI1 LGI1 SPTBN2 ACTR3 KCNMA1 ACTN2 INA HNRNPA2B1 PPP1R9A CTNNA2 CACNA2D1 ADD1 L1CAM
ITPKA PPP1R9B ITPR1 GRIK2 LRRC7 FRRS1L PTPRZ1 PTPRD KCNB1 SYNE1 PLXNA4 GRIN2A KALRN BCAN PRKCG IGSF9B GUCY1B1 TNR KCND2 CDKL5 HNRNPM OLFM1 SLC6A11 EZR SYNGAP1
SYT7 SIRT2 SPTB PLXND1 MPP2 GABRA4 CACNA1E NPTN SPTBN1 SLC8A2 SYNPO GRIA3 GRIA2 PTPRS HNRNPU HNRNPUL2 NEFM CNTNAP1 SLC1A2 PSD GRID1 NEFH PRKAR2A ERC2

Study: PMC9733344
